endoplasmic reticulum calcium ion homeostasis
Saccharomyces cerevisiae S288C, Gene Ontology annotations

Any process involved in the maintenance of an internal steady state of calcium ions within the endoplasmic reticulum of a cell or between the endoplasmic reticulum and its surroundings.

Identifier: GO:0032469
Synonyms: calcium ion homeostasis in endoplasmic reticulum; calcium ion homeostasis in ER; endoplasmic reticulum calcium ion concentration regulation; ER calcium ion concentration regulation; ER calcium ion homeostasis; regulation of calcium ion concentration in endoplasmic reticulum
Parent terms: is a intracellular calcium ion homeostasis
Aspect: biological process
Evidence codes: IEA electronic annotation; IMP mutant phenotype

Genes annotated directly (2):
- YNR021W (uncharacterized protein): involved in, IEA
- CSG2 (mannosylinositol phosphorylceramide synthase regulatory subunit): involved in, IMP PMID:37349354
